pole plasm
Drosophila melanogaster, Alliance of Genome Resources curated wild-type expression

Specialized region of the posterior egg/embryo cytoplasm characterized by the presence of non-membrane limited electron dense bodies (polar granules) (Okada, 1998).

Identifier: FBbt:00004891
Parent terms: is a cell component; part of egg; part of oocyte; part of pre-blastoderm embryo
Child terms with annotated genes: pole granule (2)

Genes expressed here (139):
- yem (yemanuclein): (embryonic cycle 7, RNA in situ); (embryonic stage 3, RNA in situ); 7 more
- gcl (germ cell-less): (embryonic stage 1, RNA in situ); (embryonic cycle 3, RNA in situ); 29 more
- osk (oskar): (embryonic stage 1, RNA in situ); (embryonic cycle 8, RNA in situ) PMID:17923096; 18 more
- ref(2)P (refractory to sigma P): (embryonic stage 1, RNA in situ) PMID:18956321; (embryonic stage 2, RNA in situ) PMID:18956321
- PpD3 (Protein phosphatase D3): (embryonic cycle 3, RNA in situ); (embryonic cycle 4, RNA in situ); 7 more
- AhcyL1 (Adenosylhomocysteinase like 1): (embryonic stage 6, RNA in situ); (embryonic stage 5, RNA in situ); 1 more
- CG5292 (uncharacterized protein): (embryonic stage 3, RNA in situ); (embryonic cycle 5, RNA in situ); 7 more
- CycJ (Cyclin J): (embryonic cycle 3, RNA in situ); (embryonic cycle 4, RNA in situ); 7 more
- eIF5 (eukaryotic translation initiation factor 5): (embryonic cycle 5, RNA in situ) PMID:17923096; (embryonic cycle 7, RNA in situ) PMID:17923096; 9 more
- Atf6 (Atf6): (embryonic stage 1, RNA in situ) PMID:18956321; (embryonic stage 2, RNA in situ) PMID:18956321
- flr (flare): (embryonic stage 1, RNA in situ); (embryonic stage 6, RNA in situ); 10 more
- Pepck2 (Phosphoenolpyruvate carboxykinase 2): (embryonic cycle 5, RNA in situ); (embryonic stage 1, RNA in situ); 7 more
- Glos (Gaulos): (embryonic cycle 6, RNA in situ); (embryonic stage 1, RNA in situ); 7 more
- BigH1 (Histone H1 variant BigH1): (embryonic cycle 3, RNA in situ); (embryonic stage 6, RNA in situ); 10 more
- CG9986 (uncharacterized protein): (embryonic stage 4, RNA in situ); (embryonic stage 5, RNA in situ); 1 more
- RhoGAP1A (Rho GTPase activating protein at 1A): (embryonic stage 2, RNA in situ); (embryonic stage 1, RNA in situ); 10 more
- exu (exuperantia): (embryonic stage 2, RNA in situ); (embryonic cycle 7, RNA in situ); 7 more
- Smox (Smad on X): (embryonic stage 2, RNA in situ) PMID:18956321; (embryonic stage 1, RNA in situ) PMID:18956321
- CG32756 (uncharacterized protein): (embryonic cycle 5, RNA in situ); (embryonic cycle 4, RNA in situ); 7 more
- Mnt (Mnt): (embryonic stage 4, RNA in situ); (embryonic stage 6, RNA in situ); 1 more
- pum (pumilio): (embryonic stage 3, RNA in situ) PMID:17923096; (embryonic stage 1, RNA in situ) PMID:17923096; 9 more
- MED26 (Mediator complex subunit 26): (embryonic stage 1, RNA in situ) PMID:18956321; (embryonic stage 2, RNA in situ) PMID:18956321
- smo (smoothened): (embryonic cycle 8, RNA in situ); (embryonic stage 1, RNA in situ); 7 more
- Dsp1 (Dorsal switch protein 1): (embryonic stage 2, RNA in situ) PMID:18956321; (embryonic stage 1, RNA in situ) PMID:18956321
- Naa20A (N(alpha)-acetyltransferase 20 A): (embryonic cycle 4, RNA in situ); (embryonic stage 3, RNA in situ); 7 more
- SmB (Small ribonucleoprotein particle protein SmB): (oogenesis stage S10, immunohistochemistry) PMID:20659974
- nanos (nanos): (embryonic cycle 6, RNA in situ) PMID:1459455; (embryonic cycle 7, RNA in situ) PMID:1459455; 4 more
- mld (molting defective): (embryonic stage 4, RNA in situ); (embryonic stage 6, RNA in situ); 1 more
- sd (scalloped): (embryonic stage 2, RNA in situ) PMID:18956321; (embryonic stage 1, RNA in situ) PMID:18956321
- CCT5 (Chaperonin containing TCP1 subunit 5): (embryonic cycle 5, RNA in situ); (embryonic stage 1, RNA in situ); 7 more
- CG1812 (uncharacterized protein): (embryonic cycle 3, RNA in situ); (embryonic cycle 6, RNA in situ); 7 more
- AGBE (1,4-Alpha-Glucan Branching Enzyme): (embryonic stage 4, RNA in situ); (embryonic stage 5, RNA in situ); 1 more
- ttk (tramtrack): (embryonic stage 1, RNA in situ) PMID:18956321; (embryonic stage 2, RNA in situ) PMID:18956321
- SuUR (Suppressor of Under-Replication): (embryonic cycle 3, RNA in situ); (embryonic stage 3, RNA in situ); 7 more
- CG12084 (uncharacterized protein): (embryonic cycle 5, RNA in situ); (embryonic cycle 3, RNA in situ); 7 more
- Imp (IGF-II mRNA-binding protein): (embryonic cycle 5, RNA in situ) PMID:17923096; (embryonic stage 2, RNA in situ) PMID:17923096; 9 more
- Hcf (Host cell factor): (embryonic stage 1, RNA in situ) PMID:18956321; (embryonic stage 2, RNA in situ) PMID:18956321
- Wee1 (Wee1 kinase): (embryonic cycle 3, RNA in situ); (embryonic cycle 7, RNA in situ); 7 more
- pbl (pebble): (embryonic cycle 3, immunohistochemistry) PMID:10640710; (embryonic cycle 6, immunohistochemistry) PMID:10640710; 16 more
- MESR4 (Misexpression suppressor of ras 4): (embryonic stage 3, RNA in situ); (embryonic stage 2, RNA in situ); 7 more
- CG13004 (uncharacterized protein): (embryonic cycle 8, RNA in situ); (embryonic cycle 6, RNA in situ); 7 more
- Tre1 (Trapped in endoderm 1): (embryonic cycle 8, RNA in situ); (embryonic cycle 4, RNA in situ); 8 more
- dap (dacapo): (embryonic stage 5, RNA in situ); (embryonic stage 4, RNA in situ); 1 more
- Pino (Pinocchio): (embryonic cycle 6, RNA in situ); (embryonic cycle 3, RNA in situ); 7 more
- Reph (Regulator of eph expression): (embryonic cycle 4, RNA in situ); (embryonic stage 1, RNA in situ); 7 more
- ifc (infertile crescent): (embryonic stage 2, RNA in situ); (embryonic stage 6, RNA in situ); 10 more
- H (Hairless): (embryonic stage 1, RNA in situ) PMID:18956321; (embryonic stage 2, RNA in situ) PMID:18956321
- Pcl (Polycomblike): (embryonic stage 2, RNA in situ) PMID:18956321; (embryonic stage 1, RNA in situ) PMID:18956321
- Miro (Mitochondrial Rho): (embryonic cycle 4, RNA in situ); (embryonic cycle 7, RNA in situ); 10 more
- ovo (ovo): (embryonic stage 2, RNA in situ) PMID:18956321; (embryonic stage 1, RNA in situ) PMID:18956321
- Nin (Ninein): (embryonic cycle 8, RNA in situ); (embryonic cycle 3, RNA in situ); 10 more
- CG4294 (uncharacterized protein): (embryonic cycle 5, RNA in situ); (embryonic cycle 3, RNA in situ); 7 more
- myo (myoglianin): (embryonic stage 2, RNA in situ) PMID:10446278
- CG7766 (uncharacterized protein): (embryonic stage 4, RNA in situ); (embryonic stage 5, RNA in situ); 1 more
- zpg (zero population growth): (embryonic cycle 6, RNA in situ); (embryonic stage 1, RNA in situ); 7 more
- Nipped-A (Nipped-A): (embryonic stage 2, RNA in situ) PMID:18956321; (embryonic stage 1, RNA in situ) PMID:18956321
- Tm1 (Tropomyosin 1): (embryonic cycle 8, RNA in situ) PMID:17923096; (embryonic cycle 9, RNA in situ) PMID:17923096; 9 more
- CG6805 (uncharacterized protein): (embryonic cycle 6, RNA in situ); (embryonic cycle 4, RNA in situ); 7 more
- msk (moleskin): (embryonic stage 6, RNA in situ); (embryonic stage 5, RNA in situ); 1 more
- orb (oo18 RNA-binding protein): (embryonic stage 1, RNA in situ) PMID:17923096; (embryonic cycle 8, RNA in situ) PMID:17923096; 9 more
- Dtwd2 (DTW domain containing 2): (embryonic cycle 3, RNA in situ); (embryonic cycle 5, RNA in situ); 7 more
- mbc (myoblast city): (embryonic stage 3, RNA in situ); (embryonic cycle 7, RNA in situ); 7 more
- lok (loki): (embryonic cycle 6, RNA in situ); (embryonic cycle 7, RNA in situ); 7 more
- CG7369 (uncharacterized protein): (embryonic cycle 3, RNA in situ); (embryonic cycle 5, RNA in situ); 7 more
- CG33158 (uncharacterized protein): (embryonic stage 4, RNA in situ); (embryonic stage 5, RNA in situ); 1 more
- Pi3K21B (Pi3K21B): (embryonic stage 2, RNA in situ); (embryonic cycle 4, RNA in situ); 7 more
- RapGAP1 (Rap GTPase activating protein 1): (embryonic stage 1, RNA in situ); (embryonic cycle 7, RNA in situ); 7 more
- Septin4 (Septin 4): (embryonic cycle 6, RNA in situ); (embryonic cycle 7, RNA in situ); 7 more
- mei-S332 (meiotic from via Salaria 332): (embryonic cycle 5, RNA in situ); (embryonic cycle 7, RNA in situ); 7 more
- dnk (deoxyribonucleoside kinase): (embryonic stage 4, RNA in situ); (embryonic stage 5, RNA in situ); 1 more
- Mtpbeta (Mitochondrial trifunctional protein beta subunit): (embryonic stage 6, RNA in situ); (embryonic stage 5, RNA in situ); 1 more
- CG13933 (uncharacterized protein): (embryonic stage 3, RNA in situ); (embryonic stage 2, RNA in situ); 7 more
- ZAP3 (ZAP3): (embryonic stage 3, RNA in situ); (embryonic cycle 4, RNA in situ); 7 more
- smg (smaug): (embryonic stage 5, RNA in situ) PMID:10606265
- CCT3 (Chaperonin containing TCP1 subunit 3): (embryonic stage 4, RNA in situ); (embryonic stage 5, RNA in situ); 1 more
- Taf3 (TBP-associated factor 3): (embryonic stage 2, RNA in situ) PMID:18956321; (embryonic stage 1, RNA in situ) PMID:18956321
- CG14712 (uncharacterized protein): (embryonic stage 6, RNA in situ); (embryonic stage 4, RNA in situ); 1 more
- piwi (P-element induced wimpy testis): (embryonic stage 2, RNA in situ); (embryonic cycle 8, RNA in situ); 7 more
- CG10462 (uncharacterized protein): (embryonic stage 1, RNA in situ) PMID:18956321; (embryonic stage 2, RNA in situ) PMID:18956321
- CG4476 (uncharacterized protein): (embryonic stage 1, RNA in situ); (embryonic cycle 3, RNA in situ); 7 more
- Trf2 (TATA box binding protein-related factor 2): (embryonic stage 1, RNA in situ) PMID:18956321; (embryonic stage 2, RNA in situ) PMID:18956321
- sra (sarah): (embryonic cycle 5, RNA in situ); (embryonic cycle 8, RNA in situ); 7 more
- chrb (charybde): (embryonic cycle 8, RNA in situ); (embryonic cycle 4, RNA in situ); 7 more
- mei-P26 (meiotic P26): (embryonic cycle 4, RNA in situ); (embryonic stage 1, RNA in situ) PMID:18956321; 9 more
- ZnT49B (Zinc transporter 49B): (embryonic stage 4, RNA in situ); (embryonic stage 5, RNA in situ); 1 more
- Nost (Nostrin): (embryonic cycle 7, RNA in situ); (embryonic cycle 6, RNA in situ); 10 more
- bru1 (bruno 1): (embryonic cycle 7, RNA in situ) PMID:17923096; (embryonic stage 1, RNA in situ); 18 more
- cbt (cabut): (embryonic cycle 4, RNA in situ); (embryonic stage 1, RNA in situ) PMID:18956321; 9 more
- Myc (Myc): (embryonic cycle 7, RNA in situ); (embryonic cycle 8, RNA in situ); 7 more
- CG6418 (uncharacterized protein): (embryonic stage 5, RNA in situ); (embryonic stage 4, RNA in situ); 10 more
- lost (lost): (embryonic cycle 5, in situ reporter) PMID:21752933; (embryonic cycle 3, in situ reporter) PMID:21752933; 9 more
- shu (shutdown): (embryonic stage 2, RNA in situ); (embryonic cycle 4, RNA in situ); 7 more
- Tao (Tao): (embryonic stage 3, RNA in situ) PMID:15834142; (embryonic stage 3, RNA in situ); 24 more
- RhoGAP92B (Rho GTPase activating protein at 92B): (embryonic cycle 7, RNA in situ); (embryonic stage 2, RNA in situ); 7 more
- Lsd-2 (Lipid storage droplet-2): (embryonic stage 5, RNA in situ); (embryonic stage 6, RNA in situ); 1 more
- feo (fascetto): (embryonic stage 6, RNA in situ); (embryonic stage 4, RNA in situ); 1 more
- Tif-IA (Tif-IA): (embryonic stage 1, RNA in situ); (embryonic stage 2, RNA in situ); 9 more
- CG7115 (uncharacterized protein): (embryonic cycle 4, RNA in situ); (embryonic stage 3, RNA in situ); 7 more
- CycB (Cyclin B): (embryonic stage 5, RNA in situ) PMID:2139805
- Cnot4 (CCR4-NOT transcription complex subunit 4): (embryonic stage 1, RNA in situ) PMID:18956321; (embryonic stage 2, RNA in situ) PMID:18956321
- spir (spire): (embryonic cycle 6, RNA in situ) PMID:17923096; (embryonic cycle 6, RNA in situ); 18 more
- CG10445 (uncharacterized protein): (embryonic stage 1, RNA in situ) PMID:18956321; (embryonic stage 2, RNA in situ) PMID:18956321
- Snx1 (Sorting nexin 1): (embryonic stage 2, RNA in situ); (embryonic cycle 8, RNA in situ); 7 more
- Evi5 (Ecotropic viral integration site 5): (embryonic cycle 7, RNA in situ); (embryonic cycle 4, RNA in situ); 7 more
- Ip6k (Inositol hexakisphosphate kinase): (embryonic stage 3, RNA in situ); (embryonic cycle 3, RNA in situ); 7 more
- Kots (Kotsubu): (embryonic stage 2, RNA in situ); (embryonic cycle 6, RNA in situ); 7 more
- TH1 (TH1): (embryonic stage 3, RNA in situ); (embryonic stage 1, RNA in situ); 7 more
- Lime (Linking immunity and metabolism): (embryonic cycle 6, RNA in situ); (embryonic stage 1, RNA in situ); 7 more
- tub (tube): (embryonic cycle 5, RNA in situ); (embryonic stage 2, RNA in situ); 7 more
- CG3198 (uncharacterized protein): (embryonic stage 4, RNA in situ); (embryonic stage 5, RNA in situ); 1 more
- rgr (regular): (embryonic stage 1, RNA in situ) PMID:18956321; (embryonic stage 2, RNA in situ) PMID:18956321
- Rpn8 (Regulatory particle non-ATPase 8): (embryonic cycle 6, RNA in situ); (embryonic stage 3, RNA in situ); 7 more
- Not3 (CCR4-NOT transcription complex subunit 3): (embryonic stage 1, RNA in situ) PMID:18956321; (embryonic stage 2, RNA in situ) PMID:18956321
- nudE (nudE): (embryonic cycle 4, RNA in situ); (embryonic stage 3, RNA in situ); 7 more
- CG42232 (uncharacterized protein): (embryonic cycle 3, RNA in situ); (embryonic cycle 7, RNA in situ); 10 more
- gwl (greatwall): (embryonic stage 5, RNA in situ); (embryonic stage 6, RNA in situ); 1 more
- NC2alpha (Negative Cofactor 2alpha): (embryonic stage 2, RNA in situ) PMID:18956321; (embryonic stage 1, RNA in situ) PMID:18956321
- Chd64 (Chd64): (embryonic cycle 5, RNA in situ); (embryonic stage 1, RNA in situ); 7 more
- Ric (Ras-related protein interacting with calmodulin): (embryonic stage 1, RNA in situ); (embryonic cycle 6, RNA in situ); 7 more
- Pglym78 (Phosphoglyceromutase 78): (embryonic cycle 7, RNA in situ); (embryonic stage 1, RNA in situ); 7 more
- CG8507 (uncharacterized protein): (embryonic stage 6, RNA in situ); (embryonic cycle 4, RNA in situ); 10 more
- Mdh2 (Malate dehydrogenase 2): (embryonic cycle 6, RNA in situ); (embryonic stage 3, RNA in situ); 7 more
- hppy (happyhour): (embryonic cycle 5, RNA in situ); (embryonic cycle 8, RNA in situ); 7 more
- Rab23 (Rab23): (embryonic cycle 3, RNA in situ); (embryonic cycle 5, RNA in situ); 7 more
- Sarm (Sterile alpha and Armadillo motif): (embryonic stage 3, RNA in situ); (embryonic cycle 8, RNA in situ); 7 more
- CG12576 (uncharacterized protein): (embryonic cycle 3, RNA in situ); (embryonic cycle 4, RNA in situ); 7 more
- Zyx (Zyxin): (embryonic stage 2, RNA in situ) PMID:18956321; (embryonic stage 1, RNA in situ) PMID:18956321
- pAbp (poly(A) binding protein): (embryonic cycle 8, RNA in situ) PMID:17923096; (embryonic stage 4, RNA in situ) PMID:17923096; 9 more
- Utx (Utx histone demethylase): (embryonic stage 1, RNA in situ) PMID:18956321; (embryonic stage 2, RNA in situ) PMID:18956321
- Hip14 (Huntingtin-interacting protein 14): (embryonic stage 6, RNA in situ); (embryonic stage 5, RNA in situ); 1 more
- c(3)G (crossover suppressor on 3 of Gowen): (embryonic cycle 3, RNA in situ); (embryonic stage 3, RNA in situ); 7 more
- CG2865 (uncharacterized protein): (embryonic cycle 8, RNA in situ); (embryonic cycle 5, RNA in situ); 7 more
- Rel (Relish): (embryonic stage 1, RNA in situ) PMID:18956321; (embryonic stage 2, RNA in situ) PMID:18956321
- CG17658 (uncharacterized protein): (embryonic cycle 7, RNA in situ); (embryonic cycle 4, RNA in situ); 7 more
- wisp (wispy): (embryonic stage 1, RNA in situ); (embryonic cycle 6, RNA in situ); 7 more
- CCT6 (Chaperonin containing TCP1 subunit 6): (embryonic stage 2, RNA in situ); (embryonic cycle 3, RNA in situ); 7 more
- hang (hangover): (embryonic cycle 4, RNA in situ); (embryonic stage 3, RNA in situ); 7 more
- CG43367 (uncharacterized protein): (embryonic cycle 6, RNA in situ); (embryonic cycle 5, RNA in situ); 7 more
- zfh1 (Zn finger homeodomain 1): (embryonic stage 2, RNA in situ) PMID:18956321; (embryonic stage 1, RNA in situ) PMID:18956321

Further genes annotated to more specific terms (1):
vas
